# r7 part of nucleus prepositus

Organism: Mus musculus (genes given as human orthologs)
Source: Harmonizome dataset Allen Brain Atlas Adult Mouse Brain Tissue Gene Expression Profiles
Set type: tissue
Association: gene-tissue associations by differential expression of gene across tissues
Measurement: gene expression by in situ hybridization

High expression (1046):
SMG6, TEKT4, LONP1, NDUFAF7, COA3, CFAP69, SNX22, ITPRIP, FAM120B, BABAM1, KIF1A, ABHD12, RRM1, SDHB, UHMK1, LAMB1, SUPT4H1, THTPA, KCNK9, FGGY, SNAPC1, PDSS2, SELENOI, TUBGCP6, MBTPS2,
DGKQ, PRDM2, NELFB, MICOS10, SNX6, MOCS2, DSTN, MOB4, KLHL11, CDKN2B, SYN3, LDHD, STAM, SLC35A3, HSPH1, MIX23, ISCU, RAVER1, AVL9, FAU, CDC25A, NME5, MYH10, EXOC6B, DEF8,
HSPA9, MAGEE1, PRPF4, GOT1, ASNSD1, SHOX2, DUSP13B, RTL5, C18orf54, LRAT, TRAPPC8, TMEM41B, DNTTIP1, MAST2, MAB21L2, PTGR2, RNF145, IGFBP3, ZNF616, ATP8A2, CISD3, LAMA5, SDCBP, ALDOA, POLDIP2,
RAB9A, DHX9, C4orf17, PSMA7, SF3A3, NIPSNAP2, NEURL1B, MROH1, MAP2K7, NXN, TTC12, MVB12A, MAP4K2, TSPAN17, THOC5, SSBP3, TOMM22, HFE, PSMC1, SGSM3, ATP5MK, ANAPC2, DPH1, AMIGO3, MYH7,
RINT1, MECR, DGAT1, GPATCH2L, IDH3B, UBE3C, DNAJA2, RTL8B, SYT4, TMEM62, WDR11, SNRNP35, RB1CC1, PBX1, IRF7, POP5, HSPD1, ABHD2, GRK2, TMCO1, DNM1L, DET1, PREPL, NCOR2, HCRTR2,
GRM6, ATP5MC1, NPC2, CCDC61, MRPS25, ATP6V1A, PLBD2, SLCO5A1, STK33, PYROXD2, DHX29, TBC1D15, EPS15L1, PLEKHB2, PDZD7, RNFT2, FNDC5, NPLOC4, UBE2D2, LAMA1, LETM1, DCAF11, MKKS, KCNK7, RNF166,
KCNA2, DUSP12, MYOM2, EIF3J, B3GAT3, GAN, LGALS3BP, ZNF274, ADAP2, CSRP2, KLC4, TAFAZZIN, ACTL6A, PYGB, UTP15, BICD2, TSSC4, LNPK, IDS, ZNF507, TSLIG1, RNF14, TLE2, ABCC5, RUNX1,
NOX1, PDCD6, MTREX, DNAJB7, RHOA, NRBP1, LOC100129924, DMAC2, HIGD2A, SULF1, COX5A, SENP5, NPHP4, ELP1, PTGES3, WASHC5, CHCHD10, PTBP2, ABO, ABCC2, EIF2S2, PLEKHM2, PRELP, TMEM192, AK9,
RRAGC, ASCC1, OR51T1, GRIPAP1, SGPL1, TOM1L1, TRAP1, DYNLRB1, PDE6B, ACSL5, FREM1, OGDHL, UGGT1, HECTD1, PHLPP2, STIP1, TMEM39A, ARL14, SLC25A11, TMPRSS11F, SPMAP2, RAD18, TYMP, PDGFRB, ACBD4,
MAP6, KATNB1, SACM1L, FADS1, TSPAN3, RBPMS2, STX16, SCN8A, RPL28, PSMD5, SNAPIN, LAMC3, ACE, APEH, MOV10L1, ELOVL7, COL13A1, KRT40, SLC24A5, SEMA3B, IPO8, MAP1LC3B, MGST2, CARD19, PCOLCE2,
NFS1, IDH3A, LONP2, PSMD12, CLTC, FASN, SLC38A4, METAP1, KLHL25, MEOX1, AK8, EIF2A, CIMAP1A, GALR2, DNASE1L1, NUDT22, KIFC3, CDADC1, SHOC2, NDUFS8, MRPL4, PPARGC1B, SEC24C, PLD4, ATP6V0C,
FOXD1, TYW1, TAS2R7, GPATCH8, UTP3, PGPEP1L, NOM1, PKHD1L1, PPP1R3F, FUNDC1, NHS, ABCB8, VAT1L, DNAJC27, ALLC, SUOX, PPIL1, PCSK4, PRDM14, HIGD1A, UGCG, ITGA11, STRA6, TSPO, FRS3,
ANKMY1, PITRM1, TEFM, DYDC2, ACAD8, ODR4, MAPK13, ADAMTS6, NKAIN3, SLC25A31, CYP20A1, OGDH, FBXW2, FUT2, TIMM13, KCTD10, BRAF, CXCL3, ARHGAP28, CTBP1, SLC2A2, MRPL11, UBE2N, EPC1, UBE2Z,
RAG2, TTBK2, NOXRED1, RAD23A, PFDN1, COQ9, H1-8, ACADL, IZUMO1, FMO5, TIMM29, TMOD2, TCF19, PDZK1, FBXO27, TRUB1, ARL5A, HYOU1, NCOA7, KIF9, SCN9A, CARMIL2, FSCN3, PDE12, CHLSN,
KXD1, MYDGF, MFN2, SKP2, AQP1, CDC50A, EVA1B, REM1, BLOC1S1, CDT1, ATP5MC3, MCOLN1, UFC1, ZNF106, ADIPOR2, TPI1, FITM2, LAT, GPR141, ATG3, RIDA, SNCG, SMAP2, MFSD12, ARHGAP12,
PCYT1B, TKTL2, ABLIM2, TSTD2, WDR20, TUBB1, TSEN54, BECN1, NDUFA8, CLPS, TNK2, FZD4, OXA1L, SLC25A37, UBA3, MICALL2, SUCLG2, CATSPER2, CLASP1, GNG5, PORCN, SNX32, CORIN, MIP, CBFA2T2,
CNTRL, MARCHF5, PCNP, FXYD3, SMARCA5, EDEM1, GARS1, ADPRH, MED12, ABCA13, SPOCK2, LCN6, MMUT, NDUFA1, ANXA5, ANKRD35, ZNF566, SUPT3H, MCF2, APLP2, URB1, GGNBP2, NCOA4, FEZ2, MCCC1,
TRMT112, PEBP1, GLS2, ALDOC, CLCN6, MSTO1, ACBD5, SNAPC2, BNIP3L, LRRC59, MTMR3, CSTB, PCDH9, SLC5A1, HSPA4L, TCEAL6, ANTKMT, ZNF385A, PARVB, OTOR, SEMA3A, UBE2V2, TIMM8A, RIC3, PNPLA7,
MARK4, UBE4B, BMPR1B, FBXO42, SERINC3, TMEM237, NUCB1, PSMD2, RBM3, RAB6B, PARN, TFRC, CEP57, ANKRD55, DCAF8, SFN, SLX4IP, TMEM243, PCNX3, PAFAH1B3, ANKS3, ERAL1, TMX2, CRIPT, ZC3H12C,
ALDH7A1, RIPPLY2, SPDL1, CNNM2, MLF1, LCN10, CEP162, NUDCD1, WDR45, C17orf67, CCDC32, LYPLA1, AKR1C4, DNTTIP2, TMEM255B, CLEC4D, OLFM2, BLVRA, MORF4L2, HSPA5, ADGRG1, KRT1, SNX27, ANKRD28, GAS2L1,
DRG2, DNHD1, HPS4, SLC25A17, MGAM, DCAF4, PNMA3, PLEKHM1, RNF41, MED19, IDE, PDCD6IP, DNAJC5B, VAPB, SLC12A6, NPHP3, LOC101929469, ATP6AP2, WDFY2, CLDN23, GADD45G, SDR39U1, BEST1, TPCN1, LOC730159,
SPEN, THUMPD2, FUNDC2, NPR1, UCN, C6orf163, GRAMD2B, MMAA, CIB3, TRAT1, ATRAID, IER3IP1, DYNC1LI2, ACAD9, ATE1, SCAP, EEF1AKMT2, UBQLN3, LDAH, SRP72, USP19, RGSL1, IL22RA1, C1QTNF3, CFAP298,
TRPM5, TIGAR, TTC34, USF3, XCL1, SLA, TSHZ2, C8B, MEPE, OCIAD1, NDUFB5, TRMU, UFD1, DENND3, DLEC1, ZMAT3, AP3S2, GUCY1A2, MAP1S, SHBG, KLHL14, JKAMP, MYL12B, FUT4, SCPEP1,
UGT8, CFAP300, STARD5, LRSAM1, ABCC10, ZFP69, SH2D3C, CCDC124, CSF2RA, MC4R, WDHD1, ACP6, HDGFL2, AHCYL2, EVI5, HSPB1, RIN3, ACTN2, YPEL4, DOK7, PBLD, VCAM1, MRO, TMED6, UBA1,
RAB11A, NOAZFP, IQCF1, SOX18, ENO1, COX19, EIF2AK1, STX7, GABRA6, ATP5PB, FBXO28, ARMC6, CACFD1, RBMS3, NAA50, NDUFB6, PRDM4, PPIB, PAQR8, OR51D1, CLIC5, CHURC1, SRSF9, BOLL, LY6G5B,
ATG9B, PSMB2, SUDS3, INMT, SKIC8, ZBTB11, PCYT2, TTR, PGAM1, INSRR, GRIK4, FAM124B, KL, FAM3B, KRT32, HELQ, CAPN1, CEPT1, ARHGAP21, GPR137, IFNE, MAPK12, TTC39B, NEDD1, PDK4,
PNP, SLC37A2, PSME3IP1, POLR3K, NYAP2, COL8A1, RBMS1, DDX42, GLB1L3, TRMT2B, LNPEP, ATP6V1B2, MRPS18A, SLC25A46, XKR6, PSMC6, STK32A, ADORA1, CCT3, IP6K1, MAPK15, MIER3, OGFOD2, HGS, GFRAL,
RDX, ZNF652, MGAT5, SMIM23, SPRYD3, LDLR, MIMS1, SLC31A2, MUSK, BOLA1, HMBS, PAG1, MAP2K3, LRRC14, F7, SNTA1, IGFN1, FOXI1, MDGA1, ADSS2, PKNOX1, CABP7, TMEM175, ADGRF2P, PALB2,
DDX25, TTC1, ANGPTL1, MAST4, SRPRA, HAPLN2, TRIP11, SRD5A3, PDCL, TINF2, KCNJ8, RPGRIP1L, PTPRC, SLC22A23, ATP10B, KANSL2, LRRC43, GPAT4, RAP2C, LRRC14B, ALOX5, EXOC5, RPS28, LMF1, HEATR3,
VEPH1, SERPINF1, SLC26A11, CEP164, CAPN7, ZNF217, LRMDA, TXN, DHRS13, ABCD4, TNS2, CHCHD7, CATSPER3, ALG1, UBE4A, CGNL1, KPNA6, KRT31, EOGT, CCDC38, EDIL3, NDUFC1, SLCO3A1, TMF1, EFCAB14,
SCN1A, DECR2, ALX1, CCDC54, CERT1, CREB3, TBC1D9, PJA1, MAPRE3, DNAJC5G, COPS6, PLAAT5, YTHDF1, L3HYPDH, FBXL17, PPP1R13B, DDX1, ZNF567, IPO4, DACH1, SNCB, STEAP2, OSBPL1A, ZFYVE16, NUBP2,
SLFN5, DRC11, MARK1, MSRB3, LRPPRC, ADIPOQ, RGS5, SH3TC1, CST11, PRKCI, SLC7A14, DRC4, EHD3, SACK1E, RNF115, NT5C3B, ZRANB3, TRAK1, CRADD, KCNJ16, CCDC13, NIPSNAP1, NDUFC2, TRIOBP, TUBA3E,
NAP1L2, C1QTNF9B, PIP4P2, PTPN18, PRPS2, ID1, GGA2, TMEM25, USP5, ANO10, GPKOW, SCRN3, SOWAHD, DNAJC15, MANEA, ACRBP, DEXI, PHF20, TRIM24, CKLF, TAS2R42, IQCH, BPIFB2, RAD52, PPM1A,
OSER1, POLRMT, IGF2R, USP49, TMEM87B, RBPJ, ASB14, NFATC2IP, TPD52L2, ANXA7, CUL4B, MRPL32, SLC25A3, ETFRF1, PIPOX, FKBP2, KDM4D, SPATA7, HS1BP3, HECTD2, ARHGEF15, SIN3B, ATP6V0A1, URM1, OR4E2,
TRAPPC4, PIGP, KCNE2, MAPK11, ATMIN, ADAM15, ATOSB, USP35, SCFD1, DRC7, TRAPPC3L, PDK3, WT1, USO1, SMIM14, PRR16, EIF3K, MBD2, GPSM3, MINAR1, TMC7, SLC13A4, HARS2, SEL1L, PM20D2,
GTF3A, CRAT, UBR4, FGF18, NTRK1, CD164, GBF1, ANAPC7, VSX2, MET, RPL31, AP5S1, CLDN2, RBM44, FGD4, RCC2, FXR1, MPHOSPH10, CLPTM1L, COL8A2, CHPF2, PSMB4, AP1M1, TINAG, CD274,
RALGPS1, ELMO3, NDUFA9, AGPS, NKIRAS1, NLRP2, POM121L2, COG6, PAPLN, DSC2, HK1, PI15, MRPS15, EHD4, HPS3, COL4A2, KIF5B, LAPTM4B, C8orf74, CNMD, TSGA10, PTAFR, FMO4, ELL2, OFD1,
PNPT1, C17orf75, ZC2HC1A, PPIP5K2, CHP1, ARL2, MED8, ADAMTS10, FBXO33, SPR, MECOM, COX7B, ANKRD34B, UTS2B, SRFBP1, MRS2, CHMP3, COIL, EXOG, MTCH2, PPP2R2B, PTTG1IP, USP20, GAL3ST2, ACTR1A,
TOMM34, CCR6, DCTN4, KRT84, COMTD1, LAMTOR2, ZC2HC1C, SLC45A2, BCKDHB, GJA8, CENPO, TREX2, TOP3B, FBLN7, SZT2, MGAT4B, TRAPPC1, SDSL, LRRIQ1, INSIG1, DDR1, GSPT1, PAX5, MYO18A, EPG5,
FGF5, ATG9A, BMX, PTK7, RALGAPB, ST6GALNAC2, TNKS, TCHHL1, TBL1X, CCDC81, ECSIT, ERN2, FH, NDUFA3, DRC10, LNX1, SLC28A3, SLC25A5, GORASP2, MLANA, PRPF40B, TTC28, SCAMP3, DOK2, RASEF,
IDH3G, ACP7, ZBP1, DGKE, RHCG, VPS29, GLS, PNRC1, ZC3H6, PARVA, SLC25A30, PDE7A, VKORC1L1, MREG, YTHDC1, UGT2A3, LSM10, WFIKKN2, CREBRF, KCTD19, NSMAF, PAXBP1, SLC39A12, DTD1, CMPK2,
AMHR2, LTBP3, PHB1, CTSV, LRRC10B, SPRR1A, VARS2, INPP5F, LRP2BP, NDUFS3, SLC4A5, ENDOG, SFXN4, NEURL4, PIGT, PHB2, NTNG2, TMEM72, SPATC1L, IL20RA, EML4

Low expression (548):
PIGA SLC3A1 CSN3 ASIC1 RSPH6A SIX2 ADAM12 CPT1B PDZD8 GALNT18 LITAF RNF135 ARAF SCN5A NOP16 LARP4B NNMT CDCA3 SOBP LRRC32 FCMR DNASE2B SDS MLF2 TGM4
PRND TAGAP FAM89A MORC1 CPN1 ESRP1 FBXL8 CCDC9 FGG SH3BP2 POLE2 USP30 GPR26 MBOAT2 HEG1 MPP2 FTSJ1 EDARADD SOX14 DGKK PLXNC1 MEF2D LECT2 IDO2 FZD1
APOC4 FAM32A BAZ1B PEX7 NHERF1 STK11 ZNF692 SLC30A2 STK26 PFN4 EPC2 KY ZHX2 TMEM116 SPATA32 MGAT1 GLOD5 GUCY2C MOV10 TERT MICAL2 GDPGP1 ZFP36 JPH4 NHEJ1
CTDNEP1 SIRPA SORCS2 GATD1 ETFBKMT ATXN1 DVL2 RBM28 GGA1 GAS7 SELENOS SLC23A1 MPIG6B ALDH3A2 MRI1 TLCD4 NXNL1 CD7 PODN MRPS17 CIDEC PCM1 PIK3CG REEP3 DHX32
KRT80 GHDC B4GALT3 TRAF1 TGM5 UBR7 OSBPL10 ZC3H18 NAGS CCSAP RAD54L2 POFUT3 PHF1 USP37 AMER3 ST6GALNAC1 WDR91 HPRT1 ECD MED30 MED13L C1RL CHMP4C CDKN1B KLHL28
EIF4EBP1 GPR156 NTMT1 GPR88 ACE2 HNRNPU POLR1D CHTF8 FAM133B OXCT1 DIMT1 GBA2 GPR155 EFHB NFE2 HEBP1 ARHGDIB ECE1 CALHM2 POLR1G RITA1 PHTF2 YIPF5 PIGL ABHD16A
DGKH PPP1R3C TMPRSS7 ELAPOR1 GJA3 SCLY SIRT7 LACTB2 CDHR5 BET1L FAM167B COA5 PRSS16 TPK1 TMEM144 BSND BROX CRLF1 CHD3 ZNF445 SMYD1 PEX6 TBPL2 TM9SF1 CXCL17
DPPA5 TBC1D22B PRKAR1A ZGRF1 MRPL51 SHROOM1 MARK3 BCLAF1 EFCAB6 RBSN RRH ZC3H12D CD5 POLR3GL DCTN2 ASIC2 GATB ZNF518B SLC36A2 GPR137C ABCA8 NUP42 SUGCT CYRIA RPS20
KCNK10 IL18R1 C9orf152 TEP1 KCNMB4 PLEKHF1 HTRA3 KLC3 MANSC4 TRIP13 COL18A1 IL24 MAZ TES LHFPL4 IGSF3 CIMIP6 GDF6 KIAA1191 AEBP2 SUN5 C21orf91 PCDHGC3 NUDT13 SMIM24
NAA35 RASA3 ANKRD60 MNT CACNA1D RNF180 RGMB SERINC4 CPLX4 GALK1 RARRES1 NANS DPY30 PTPN9 MINAR2 PARP8 RPAP2 COPE BCL11B LUC7L KRI1 BMP15 GMPR2 TBC1D10A HSD17B4
CTPS2 EPX EP400 SPPL3 SPATA2L C5orf47 SORCS3 NCAN TOX3 SLC25A38 RPTN GRIK2 SNU13 CSTPP1 UQCRC2 DCAKD WDR83 LMCD1 SNRNP70 PCNX1 NCEH1 MEGF6 SEMA4A TMEM132D ADGRB3
SERPINA6 LRRC42 CLIP1 CDKL5 BORCS7 AZGP1 WDR13 TEX13A CORO1A MED28 PLEKHA1 TMEM64 PLPPR4 PRR5 MYNN AUP1 GDPD2 NUDT9 GPR4 PRSS46P TAOK1 MSC ZNF143 PTEN ZMYND10
SACK1F NARF SEBOX FXN BLOC1S3 GRIN1 TIMMDC1 AUTS2 MYLK4 ZNF334 CDCA5 HSBP1 LRRC2 RAI2 C15orf40 DAB1 PAPSS1 MED26 TOP1 BORA DIDO1 PTH2R CELF3 MAP7D1 THAP7
RGL2 RNF126 CAMK2A ABTB2 IKZF3 S100G PPIF DLG4 ZNF777 ATF7IP ZFAND3 CALHM6 MTERF3 PUS7 PABPC5 ZBTB12 CDC42SE2 CD2 MOAP1 ERRFI1 KBTBD4 GFRA2 ZAR1 EMSY BCAP29
MCCC2 GNL3 LALBA PHF3 CRYBG1 PRICKLE2 FOXP3 BANP SH3TC2 PFAS STARD7 YIPF4 ENPP1 PIWIL1 IL12B MRPL36 TRIM47 RABIF POGK SMARCC1 TNS3 CIRBP NMD3 EXOC3L2 ZNF436
NMI MCOLN2 SLCO2B1 LYRM2 BRICD5 CENPT DEPDC1 EPM2AIP1 CIC SPC24 PCSK5 ANKRD26 FYRD1 CD47 TSPAN7 REM2 DGAT2 ST3GAL2 PRF1 PLXND1 SLK TNNC1 AJUBA SPON1 NEK6
THBS1 RIMS2 CD37 PNISR FADD ATP23 CHN2 U2AF2 CUX2 LRRC3B PLA2G3 ALKBH4 B9D2 PRMT2IP STAMBP DMAC1 SUSD5 FBH1 ARHGAP45 MAT2A MACC1 RAB40B XRCC1 RFX7 GNAI1
SLC19A3 PRR23A KRT13 PNRC2 MTTP SSX2IP XPO7 GAREM1 MAPK7 PEX10 GNAQ HNRNPDL MPHOSPH6 CDX1 DCTN5 RNF25 SFTPD TP53I11 ANAPC11 FNDC7 SP2 PLCH2 TNNT3 CCDC198 FGFR4
TUSC1 FLOT1 HMGCR NR4A2 SMARCE1 CLEC4M PDE8B PTPRZ1 LXN OSBPL11 MTMR12 NAA15 RCSD1 SESN2 SDHAF2 MAP3K12 LYSMD4 CHD4 TMEM161B ZNF383 PIP5K1A CNKSR1 GLMN ZNF239 PPP1R3G
FBXO32 SPTAN1 KLF15 PI4KA MTCL1 MYL6B CERS6 KLHL40 CDH26 SYNE1 DLX3 PSMC3IP PGM2L1 FAM110A MEX3C GABRA4 CTU1 GLOD4 SARS1 LTB4R TMEM213 MTG2 ISYNA1 C1QTNF7 MLYCD
XXYLT1 DEGS2 PPP1R17 RAD21 ASIC4 POPDC2 SECISBP2 VPS8 MPRIP CCPG1 THEM5 SLC25A23 ZNF408 ETV1 RPL35 SYNPR ADGRB1 TSNAX GSTA3 NME3 ZCCHC8 AP2S1 SPATA13 ZNF287 ENG
AGFG1 TRMT1 MMP13 CCR5 APOF PAX1 RAPGEFL1 FBXL3 LIMD2 SAXO5 ARHGAP17 OXSM CCNC LEMD2 CWC27 EMC3 CCDC166 DBR1 SYNGAP1 NOPCHAP1 CHCHD6 ING2 HP
